Organism: Gallus gallus
Source: Gene Ontology annotations
Aspect: biological process
Evidence codes: IBA biological aspect of ancestor; IDA direct assay; IEA electronic annotation; IMP mutant phenotype; ISS sequence or structural similarity

Genes annotated directly (9):
- DOCK11 (dedicator of cytokinesis 11): involved in, IBA; IEA
- MIEN1 (migration and invasion enhancer 1): involved in, IBA
- MYO3A (myosin IIIA): involved in, IBA
- MYO3B (myosin IIIB): involved in, IBA
- NRP1 (neuropilin 1): involved in, IMP (occurs in migratory cranial neural crest cell; occurs in pharyngeal arch 2) PMID:16959234; IBA; IEA
- PALM (paralemmin): involved in, IBA; IEA; ISS PMID:18287537
- RIPOR2 (RHO family interacting cell polarization regulator 2): involved in, ISS
- TENM1 (teneurin transmembrane protein 1): involved in, ISS
- TENM2 (teneurin transmembrane protein 2): involved in, IDA PMID:10588872

Genes annotated directly: involved in, IEA (7):
RALA, CDC42, RHOQ, PIK3R1, FNBP1L, PLPPR5, NEURL1

GO term: positive regulation of filopodium assembly
Any process that activates or increases the frequency, rate or extent of the assembly of a filopodium, a thin, stiff protrusion extended by the leading edge of a motile cell such as a crawling fibroblast or amoeba, or an axonal growth cone.
Identifier: GO:0051491
Synonyms: positive regulation of filopodia biosynthesis; positive regulation of filopodia formation; positive regulation of filopodium formation; up regulation of filopodium formation; up-regulation of filopodium formation; upregulation of filopodium formation
Parent terms: is a regulation of filopodium assembly; is a positive regulation of plasma membrane bounded cell projection assembly
Regulates: positively regulates filopodium assembly
